# cellularization cleavage furrow

Organism: Macaca mulatta
Source: Gene Ontology annotations
Aspect: cellular component
Evidence codes: IBA biological aspect of ancestor; IEA electronic annotation

A plasma membrane invagination at the site of separation of a multi-nucleate cell or syncytium into individual cells.

Genes annotated directly (1):
- KLHDC8B (kelch domain containing 8B): is active in, IBA | located in, IEA

Identifier: GO:0110070
Parent terms: is a plasma membrane region
